autosomal recessive nonsyndromic deafness 84A
Rattus norvegicus, Alliance of Genome Resources disease annotations

An autosomal recessive nonsyndromic deafness that is characterized by prelingual onset with moderate to profound, progressive hearing loss and has material basis in mutation in the PTPRQ gene on chromosome 12q21.

Identifier: DOID:0110529
Synonyms: autosomal recessive deafness 84; autosomal recessive deafness 84A; AUTOSOMAL RECESSIVE NONSYNDROMIC HEARING LOSS 84A; DEAFNESS, AUTOSOMAL RECESSIVE 84A, WITH VESTIBULAR DYSFUNCTION; DFNB84; DFNB84A
Parent terms: is a autosomal recessive nonsyndromic deafness
Evidence codes: IEA electronic annotation

Associated genes (1):
- Ptprq (protein tyrosine phosphatase, receptor type, Q): implicated via orthology, IEA based on PTPRQ (Hsa)
